Retinoic acid receptor alpha (RARA)
Therapeutic Target Database, clinical trial target

Gene: RARA
Synonyms: RAR-alpha; RAR alpha; Nuclear receptor subfamily 1 group B member 1; NR1B1
Class: Nuclear hormone receptor
Function: Retinoic acid receptors bind as heterodimers to their target response elements in response to their ligands, all-trans or 9-cis retinoic acid, and regulate gene expression in various biological processes. The RXR/RAR heterodimers bind to the retinoic acid response elements (RARE) composed of tandem 5'-AGGTCA-3' sites known as DR1-DR5. In the absence of ligand, the RXR-RAR heterodimers associate with a multiprotein complex containing transcription corepressors that induce histone acetylation, chromatin condensation and transcriptional suppression. On ligand binding, the corepressors dissociate from the receptors and associate with the coactivators leading to transcriptional activation. RARA plays an essential role in the regulation of retinoic acid-induced germ cell development during spermatogenesis. Has a role in the survival of early spermatocytes at the beginning prophase of meiosis. In Sertoli cells, may promote the survival and development of early meiotic prophase spermatocytes. In concert with RARG, required for skeletal growth, matrix homeostasis and growth plate function. Receptor for retinoic acid.

Drugs by highest clinical status
Phase 3: Tamibarotene (modulator)
Phase 1: SY-1425 (agonist); IRX-5183 (agonist)
Patented: PMID27336223-Compound-4 (agonist); PMID27336223-Compound-5 (agonist)
Discontinued in Phase 1: LG100268 (agonist)
Investigative: AGN193836 (agonist); BMS614 (antagonist); Ro-40-0655 (agonist); BMS753 (agonist); Ro 41-5253 (antagonist); Ro 40-6055 (agonist); CD666 (agonist); AGN193109 (antagonist)
